# 15609325-SuppTable3

Organism: Homo sapiens
Source: Harmonizome dataset GeneSigDB Published Gene Signatures
Set type: PubMedID
Association: gene-PubMedID associations by PubMedID of publication reporting gene signature
Measurement: association by data aggregation

Genes (50):
- ANXA3 (annexin A3)
- BASP1 (brain abundant membrane attached signal protein 1)
- CALR (calreticulin)
- CCN1 (cellular communication network factor 1)
- CD34 (CD34 molecule)
- CD44 (CD44 molecule (IN blood group))
- COL1A1 (collagen type I alpha 1 chain)
- COL1A2 (collagen type I alpha 2 chain)
- CRYAB (crystallin alpha B)
- CSF1 (colony stimulating factor 1)
- CYP26B1 (cytochrome P450 family 26 subfamily B member 1)
- DNAJC7 (DnaJ heat shock protein family (Hsp40) member C7)
- DUSP7 (dual specificity phosphatase 7)
- ERO1A (endoplasmic reticulum oxidoreductase 1 alpha)
- FN1 (fibronectin 1)
- FOSL1 (FOS like 1, AP-1 transcription factor subunit)
- FTL (ferritin light chain)
- GADD45B (growth arrest and DNA damage inducible beta)
- GPNMB (glycoprotein nmb)
- GSN (gelsolin)
- GSTM1 (glutathione S-transferase mu 1)
- GSTM2 (glutathione S-transferase mu 2)
- IGFBP4 (insulin like growth factor binding protein 4)
- IRGC (immunity related GTPase cinema)
- KLF5 (KLF transcription factor 5)
- LOX (lysyl oxidase)
- LTBR (lymphotoxin beta receptor)
- MID1 (midline 1)
- MRAS (muscle RAS oncogene homolog)
- NCOA4 (nuclear receptor coactivator 4)
- NGEF (neuronal guanine nucleotide exchange factor)
- NPC2 (NPC intracellular cholesterol transporter 2)
- PRDX2 (peroxiredoxin 2)
- PRKG2 (protein kinase cGMP-dependent 2)
- PTPRS (protein tyrosine phosphatase receptor type S)
- RBL2 (RB transcriptional corepressor like 2)
- RGS2 (regulator of G protein signaling 2)
- SELENOK (selenoprotein K)
- SEMA3C (semaphorin 3C)
- SERPINA12 (serpin family A member 12)
- SERPINF1 (serpin family F member 1)
- SNRPF (small nuclear ribonucleoprotein polypeptide F)
- SOX9 (SRY-box transcription factor 9)
- SPARC (secreted protein acidic and cysteine rich)
- TES (testin LIM domain protein)
- TIMP3 (TIMP metallopeptidase inhibitor 3)
- TNFAIP2 (TNF alpha induced protein 2)
- TPM2 (tropomyosin 2)
- XPNPEP1 (X-prolyl aminopeptidase 1)
- ZFP36L1 (ZFP36 like 1 zinc finger CCCH-type)

Study: PMID:15609325
Link: http://genesigdb.org/genesigdb/signaturedetail.jsp?signatureId=15609325-SuppTable3
